Pathway: chitin biosynthesis
Species: Saccharomyces cerevisiae
Database: YeastCyc, ConsensusPathDB

Genes (22):
- CHS1 (chitin synthase CHS1)
- HXK1 (hexokinase 1)
- GFA1 (glutamine--fructose-6-phosphate transaminase (isomerizing) GFA1)
- GDB1 (bifunctional 4-alpha-glucanotransferase/amylo-alpha-1,6-glucosidase)
- NTH1 (alpha,alpha-trehalase NTH1)
- EMI2 (putative glucokinase)
- NGK1 (hexokinase)
- PGM1 (phosphoglucomutase PGM1)
- NTH2 (alpha,alpha-trehalase NTH2)
- PGM2 (phosphoglucomutase PGM2)
- GNA1 (glucosamine 6-phosphate N-acetyltransferase)
- CHS3 (chitin synthase CHS3)
- CHS5 (Chs5p)
- SGA1 (glucan 1,4-alpha-glucosidase)
- PGI1 (glucose-6-phosphate isomerase)
- GLK1 (glucokinase)
- HXK2 (hexokinase 2)
- GPH1 (glycogen phosphorylase)
- CHS2 (chitin synthase CHS2)
- PCM1 (phosphoacetylglucosamine mutase PCM1)
- QRI1 (UDP-N-acetylglucosamine diphosphorylase)
- ATH1 (alpha,alpha-trehalase ATH1)
